# lipid exchange activity

Organism: Mus musculus
Source: Gene Ontology annotations
Aspect: molecular function
Evidence codes: ISO sequence orthology

Enables the transfer of a specific lipid molecule from one membrane to another, coupled with the simultaneous counter-transfer of a different lipid molecule in the opposite direction.

Genes annotated directly (1):
- Osbpl3 (oxysterol binding protein-like 3): enables, ISO

Further genes annotated to more specific terms (7):
Osbp, Osbpl10, Osbpl11, Osbpl5, Osbpl6, Osbpl8, Osbpl9

Identifier: GO:7770011
Parent terms: is a lipid transfer activity
Child terms with annotated genes: phosphatidylserine-phosphatidylinositol-4-phosphate exchange activity (6); phosphatidylinositol-4-phosphate-cholesterol exchange activity (1)
